tuberculoid leprosy
Xenopus laevis, Alliance of Genome Resources disease annotations

A leprosy that results in one erythematous large plaque with well-defined borders that are elevated and that slope down into an atrophic center.

Identifier: DOID:1025
Synonyms: macular leprosies; Macular Leprosy; Neural Leprosies; Neural Leprosy; smooth leprosy; tuberculoid leprosies
Parent terms: is a Paucibacillary Leprosy
Evidence codes: IEA electronic annotation

Associated genes (1):
- tap2.L (transporter 2, ATP-binding cassette, sub-family B (MDR/TAP) L homeolog): implicated via orthology, IEA based on TAP2 (Hsa)
